adult fruitless aDT-f neuron
Drosophila melanogaster, Alliance of Genome Resources curated wild-type expression

Adult fruitless neuron that develops from neuroblast ALv1 (Ito et al., 2013; Yu et al., 2013). There are approximately 21 of these cells per hemisphere (Cachero et al., 2010).

Identifier: FBbt:00110425
Synonyms: aDT-f neuron; fru-aDT-f
Parent terms: is a fruitless expressing neuron; is a adult ALv1 lineage neuron

Genes expressed here (1):
- fru (fruitless): (adult stage, in situ reporter) PMID:20832311
